# positive regulation of extracellular matrix disassembly

Organism: Gallus gallus
Source: Gene Ontology annotations
Aspect: biological process
Evidence codes: IEA electronic annotation

Any process that increases the rate, frequency or extent of extracellular matrix disassembly. Extracellular matrix disassembly is a process that results in the breakdown of the extracellular matrix.

Genes annotated directly: involved in, IEA (4):
DDR2 MELTF RLTPR TGFB2

Identifier: GO:0090091
Parent terms: is a regulation of extracellular matrix disassembly; is a positive regulation of extracellular matrix organization
Regulates: positively regulates extracellular matrix disassembly
